# BRENTUXIMAB VEDOTIN

Organism: Homo sapiens
Source: DGIdb

Targets (17):
- ALK (ALK receptor tyrosine kinase): FDA, JAX-CKB, PharmGKB
- TNFRSF8 (TNF receptor superfamily member 8): antibody, inhibitor; ChEMBL, FDA, GuideToPharmacology, PharmGKB, TTD, TdgClinicalTrial
- TUBA1A (tubulin alpha 1a): inhibitor; ChEMBL
- TUBA1B (tubulin alpha 1b): inhibitor; ChEMBL
- TUBA1C (tubulin alpha 1c): inhibitor; ChEMBL
- TUBA3C (tubulin alpha 3c): inhibitor; ChEMBL
- TUBA3E (tubulin alpha 3e): inhibitor; ChEMBL
- TUBA4A (tubulin alpha 4a): inhibitor; ChEMBL
- TUBB (tubulin beta class I): inhibitor; ChEMBL
- TUBB1 (tubulin beta 1 class VI): inhibitor; ChEMBL
- TUBB2A (tubulin beta 2A class IIa): inhibitor; ChEMBL
- TUBB2B (tubulin beta 2B class IIb): inhibitor; ChEMBL
- TUBB3 (tubulin beta 3 class III): inhibitor; ChEMBL
- TUBB4A (tubulin beta 4A class IVa): inhibitor; ChEMBL
- TUBB4B (tubulin beta 4B class IVb): inhibitor; ChEMBL
- TUBB6 (tubulin beta 6 class V): inhibitor; ChEMBL
- TUBB8 (tubulin beta 8 class VIII): inhibitor; ChEMBL
